Gene set: Reticulocyte count (procedure)
Species: Homo sapiens
Database: Enrichr library DisGeNET
Set type: genes associated with a disease
Resource: https://www.disgenet.org

Genes (201):
HMGCL, OSMR-DT, RNF10, TFRC, SP1, BZW2, NPRL3, UBXN2A, LINC01033, SLC25A37, ATP5F1B, GCSAML, PPP5D1P, PELO, BSN, NCOA7, HLA-C, SLFN14, EIF4A3, OTUD4, SPTB, HCG20, FERMT3, MAST2, S1PR2,
BAZ1A, TMPRSS6, ATXN2, PRKCE, C5orf67, IKZF1, DNAJA4, TMCC2, ATP11A, SEMA4D, AP2B1, DENND2B, CCDC162P, SPECC1, ASCC2, MYO1D, ITGA4, MIDEAS, NDOR1, RAP1GAP, PTGES3, PLPP3, RREB1, SPPL3, CELF1,
TMC8, RIMKLB, INO80D, RHCE, SOX6, TMEM120B, TRIM58, DLEU7-AS1, HLA-A, SLC30A10, KANSL1, EHD3, NEK8, NOTCH4, ARHGEF3, HCG17, APOE, USP48, STRN, USP3, SLC22A16, ADCY3, TSBP1, MYO9B, CUX1,
RMND5A, NOL4L, ODAD4, MAST1, PITHD1, DYNLL1, KEL, ANP32B, MIR3936HG, NT5DC2, ABCB6, SWAP70, SLC22A4, EMID1, RGL1, PTPRN, USP10, HK1, CD226, TRIM10, SPHK1, DNAH10, SNX17, GCKR, MFSD2B,
ZFAND6, EPRS1, BCL11A, UBE2L3, PPP1R21, IQGAP2, RIOK3, ARL15, TMEM131L, ATRN, CBL, SLC4A1, FOXO3, THADA, CYP27A1, ABO, IRS2, PATZ1, ATXN1, ZFPM1, EGF, KLHL10, TFR2, FLNB, STX7,
TAF15, SH2B3, FGFRL1, MIR4435-2HG, METAP2, TLN2, PRTFDC1, EIF2AK4, CDH1, SEPTIN9, BCL2, HCG18, NT5C2, AIMP2, BNIP3L, HBM, RBM38, DNASE2, ATR, ACLY, GP6, PCBD1, ARK2N, TMEM72-AS1, ERAL1,
FNDC3B, RCL1, DZIP3, TNS3, SLC45A4, VPS13A, AANAT, HFE, CA1, MARCHF8, MACROD1, TRPS1, GPALPP1, PSMB5, PKLR, TESK2, ANGPT1, HBS1L, THRB, TNS1, PNKD, ARHGAP42, PLEKHA4, PIEZO1, ANK1,
PLCB3, R3HDM4, LAMA3, DLEU7, GFI1B, WIPI2, CNNM2, SMOX, JMJD1C, FOXK2, HERC1, NFKBIL1, RCOR1, ITGA1, SBNO2, TMC6, GMPR, SPTA1, USP34, CCND3, BORCS7-ASMT, SMIM1, CD2AP, ARID3A, KANK2,
COBLL1
